Organism: Gallus gallus
Source: Gene Ontology annotations
Aspect: biological process
Evidence codes: IBA biological aspect of ancestor; IEA electronic annotation

Genes annotated directly (1):
- CYB5R4 (cytochrome b5 reductase 4): involved in, IBA; IEA

Genes annotated directly: involved in, IEA (10):
CCS SOD3 SH3PXD2A SLC1A1 SH3PXD2B NOXA1 NOX4 SOD1 CYBA SOD2

Further genes annotated to more specific terms (18):
- APOA4 (apolipoprotein A4)
- CYGB (cytoglobin)
- DUOX1 (dual oxidase 1)
- GBE (globin E)
- MB (myoglobin)
- NCF1C (neutrophil cytosolic factor 1C pseudogene)
- NCF2 (neutrophil cytosolic factor 2)
- NCF4 (neutrophil cytosolic factor 4)
- NOS3 (nitric oxide synthase 3)
- NOX1 (NADPH oxidase 1)
- NOX3 (NADPH oxidase 3)
- NOX5 (NADPH oxidase 5)
- NOXO1 (NADPH oxidase organizer 1)
- NQO1 (NAD(P)H quinone dehydrogenase 1)
- PARK7 (Parkinsonism associated deglycase)
- PRDX1 (peroxiredoxin 1)
- RAC1 (ras-related C3 botulinum toxin substrate 1 (rho family, small GTP binding protein Rac1))
- TAFA4 (TAFA chemokine like family member 4)

GO term: superoxide metabolic process
The chemical reactions and pathways involving superoxide, the superoxide anion O2- (superoxide free radical), or any compound containing this species.
Identifier: GO:0006801
Synonyms: oxygen free radical metabolic process; oxygen free radical metabolism; superoxide free radical metabolic process; superoxide free radical metabolism; superoxide metabolism
Parent terms: is a reactive oxygen species metabolic process
Child terms with annotated genes: removal of superoxide radicals (12); superoxide anion generation (14)
